Disease: Basilicata-Akhtar syndrome
Species: Homo sapiens
Database: GenCC gene-disease validity submissions
Identifier: MONDO:0026730

Genes (1):
- MSL3 (MSL complex subunit 3): strong (x-linked, Ambry Genetics); definitive (x-linked, ClinGen) PMID:30224647 PMID:33173220; strong (x-linked, Labcorp Genetics (formerly Invitae)) PMID:11600773 PMID:11633731; definitive (x-linked, G2P) PMID:30224647; 2 more
